adenomatous polyposis coli;
Homo sapiens, Harmonizome dataset GAD Gene-Disease Associations

Set type: disease
Association: gene-disease associations curated from genetic association studies
Measurement: genetic association by data aggregation from genome-wide association and other genetic association studies

Genes (8):
- MUTYH (mutY DNA glycosylase)
- NEIL1 (nei like DNA glycosylase 1)
- NEIL2 (nei like DNA glycosylase 2)
- NEIL3 (nei like DNA glycosylase 3)
- NTHL1 (nth like DNA glycosylase 1)
- NUDT1 (nudix hydrolase 1)
- OGG1 (8-oxoguanine DNA glycosylase)
- PTGS2 (prostaglandin-endoperoxide synthase 2)
